# immunodeficiency 96

Organism: Homo sapiens
Source: Rat Genome Database disease ontology annotations
Evidence codes: IAGP association of genotype and phenotype

A primary immunodeficiency disease that is characterized by onset of recurrent, usually viral, respiratory infections in infancy or early childhood and that has material basis in homozygous or compound heterozygous mutation in the LIG1 gene on chromosome 19q13.

Genes annotated directly (1):
- LIG1 (DNA ligase 1): IAGP from ClinVar; IAGP from OMIM; IAGP from ClinVar PMID:1581963; 2 more

Identifier: DOID:0061066
Synonyms: IMD96
Parent terms: is a autosomal recessive disease; is a primary immunodeficiency disease
